GALNT10 (Homo sapiens): relations recorded in MSigDB transcription factor motif sets

GALNT10 has its expression controlled by ELK1; GABPA; GABPB2; GTF3A; NHLH1; PAX4.